rag2
Homo sapiens, Harmonizome dataset GeneRIF Biological Term Annotations

recombination activating gene 2. This gene encodes a protein that is involved in the initiation of V(D)J recombination during B and T cell development. This protein forms a complex with the product of the adjacent recombination activating gene 1, and this complex can form double-strand breaks by cleaving DNA at conserved recombination signal sequences. The recombination activating gene 1 component is thought to contain most of the catalytic activity, while the N-terminal of the recombination activating gene 2 component is thought to form a six-bladed propeller in the active core that serves as a binding scaffold for the tight association of the complex with DNA. A C-terminal plant homeodomain finger-like motif in this protein is necessary for interactions with chromatin components, specifically with histone H3 that is trimethylated at lysine 4. Mutations in this gene cause Omenn syndrome, a form of severe combined immunodeficiency associated with autoimmune-like symptoms. [provided by RefSeq, Jul 2008] (NCBI Entrez Gene Database, 5897)

Set type: biological term
Association: gene-biological term associations from literature-supported statements describing functions of genes
Measurement: association by literature curation

Genes (8):
- BCL11A (BCL11 transcription factor A)
- NEWENTRY
- FOXP1 (forkhead box P1)
- RAG2 (recombination activating 2)
- FOXO1 (forkhead box O1)
- NFATC1 (nuclear factor of activated T cells 1)
- TCF3 (transcription factor 3)
- RAG1 (recombination activating 1)
